Set: liver failure
Species: Mus musculus (genes given as human orthologs)
Database: Harmonizome dataset MPO Gene-Phenotype Associations
Link: http://www.informatics.jax.org/searches/Phat.cgi?id=MP:0003326
Set type: phenotype
Association: gene-phenotype associations from phenotyping studies of knockout mice
Measurement: association by various assays depending on phenotype

Genes (8):
- CCR5 (C-C motif chemokine receptor 5)
- CEBPA (CCAAT enhancer binding protein alpha)
- FAH (fumarylacetoacetate hydrolase)
- FAIM (Fas apoptotic inhibitory molecule)
- HMOX1 (heme oxygenase 1)
- IL6 (interleukin 6)
- RELB (RELB proto-oncogene, NF-kB subunit)
- UNC93B1 (unc-93B1 regulator of TLR signaling)
